Organism: Homo sapiens
Source: Probes & Drugs

Targets (51):
- KMT2A (lysine methyltransferase 2A): biochemical pActivity 4.45
- PKM (pyruvate kinase M1/2): biochemical pActivity 4.8
- APEX1 (apurinic/apyrimidinic endodeoxyribonuclease 1): biochemical pActivity 6.35
- INPPL1 (inositol polyphosphate phosphatase like 1): biochemical pActivity 5.14
- CASP6 (caspase 6): biochemical pActivity 7.09
- HPGD (15-hydroxyprostaglandin dehydrogenase): biochemical pActivity 5.3
- CDK5 (cyclin dependent kinase 5): biochemical pActivity 4.63
- MAPK1 (mitogen-activated protein kinase 1): biochemical pActivity 5.28
- CDK5R1 (cyclin dependent kinase 5 regulatory subunit 1): biochemical pActivity 4.63
- FBXO3 (F-box protein 3): biochemical pActivity 4.92
- L3MBTL1 (L3MBTL histone methyl-lysine binding protein 1): biochemical pActivity 6.25
- CDK2 (cyclin dependent kinase 2): biochemical pActivity 4.77
- REP: biochemical pActivity 5.34
- HBB (hemoglobin subunit beta): biochemical pActivity 4.6
- DYRK1A (dual specificity tyrosine phosphorylation regulated kinase 1A): biochemical pActivity 5.79
- TNNT2 (troponin T2, cardiac type): biochemical pActivity 5.44
- GLMU: biochemical pActivity 4.67
- ALOX15 (arachidonate 15-lipoxygenase): biochemical pActivity 5.4
- TDP1 (tyrosyl-DNA phosphodiesterase 1): biochemical pActivity 6.38
- CASP7 (caspase 7): cellular pActivity 5.96
- IDO1 (indoleamine 2,3-dioxygenase 1): biochemical pActivity 4.22
- AMPC: biochemical pActivity 4.35
- TLR1 (toll like receptor 1): cellular pActivity 5.61
- POLB (DNA polymerase beta): biochemical pActivity 6.8
- BLM (BLM RecQ like helicase): biochemical pActivity 5.18
- BCL2L1 (BCL2 like 1): biochemical pActivity 5.66
- NSD2 (nuclear receptor binding SET domain protein 2): biochemical pActivity 6.27
- CYP3A4 (cytochrome P450 family 3 subfamily A member 4): biochemical pActivity 4.5
- TGR: biochemical pActivity 5.05
- TNNI3 (troponin I3, cardiac type): biochemical pActivity 5.44
- RECQL (RecQ like helicase): biochemical pActivity 5.6
- MAPT (microtubule associated protein tau): biochemical pActivity 5.48
- TNNC1 (troponin C1, slow skeletal and cardiac type): biochemical pActivity 5.44
- CCNA1 (cyclin A1): biochemical pActivity 4.77
- SNCA (synuclein alpha): cellular pActivity 4.89
- MEN1 (menin 1): biochemical pActivity 4.6
- THRB (thyroid hormone receptor beta): biochemical pActivity 4.5
- TLR2 (toll like receptor 2): cellular pActivity 5.61
- GYRB: biochemical pActivity 5.02
- FFP: biochemical pActivity 5.2
- POS-1: biochemical pActivity 5.18
- MEX-5: biochemical pActivity 6.82
- ALDH1A1 (aldehyde dehydrogenase 1 family member A1): biochemical pActivity 5.42
- ALDOA (aldolase, fructose-bisphosphate A): biochemical pActivity 4.79
- GYRA: biochemical pActivity 5.02
- DUSP6 (dual specificity phosphatase 6): biochemical pActivity 4.54
- HSD17B10 (hydroxysteroid 17-beta dehydrogenase 10): biochemical pActivity 4.9
- CCNA2 (cyclin A2): biochemical pActivity 4.77
- GAA (alpha glucosidase): biochemical pActivity 4.85
- TP53 (tumor protein p53): biochemical pActivity 4.95
- KDM4E (lysine demethylase 4E): biochemical pActivity 5.25

Compound: PURPUROGALLIN
